Organism: Danio rerio
Source: Alliance of Genome Resources disease annotations
Evidence codes: IEA electronic annotation

Associated genes (1):
- fxn (frataxin): implicated via orthology, IEA based on FXN (Hsa), fh (Dme)

Disease: Friedreich ataxia 1
A Friedreich ataxia that has material basis in homozygous or compound heterozygous mutation in FXN on 9q21.1.
Identifier: DOID:0111218
Synonyms: FA1; FRDA; FRDA1; FXN-related disorder; FXN-RELATED DISORDERS
Parent terms: is a Friedreich ataxia
